# ABprapapppp

Organism: Caenorhabditis elegans
Source: Alliance of Genome Resources curated wild-type expression

embryonic cell

Genes expressed here (3):
- egl-18 (Putative transcription factor egl-18): (Nematoda Life Stage, in situ reporter) PMID:11532911
- elt-6 (Transcription factor elt-6): (Nematoda Life Stage, in situ reporter) PMID:11532911
- ten-1 (EGF-like domain-containing protein;Teneurin-1;Tox-GHH domain-containing protein): (Nematoda Life Stage, in situ reporter) PMID:15936327

Identifier: WBbt:0006021
Parent terms: is a embryonic cell
